# supramolecular fiber organization

Organism: Macaca mulatta
Source: Gene Ontology annotations
Aspect: biological process
Further genes annotated only to more specific terms: 437
Evidence codes: IBA biological aspect of ancestor; IEA electronic annotation

A process that is carried out at the cellular level which results in the assembly, arrangement of constituent parts, or disassembly of a supramolecular fiber, a polymer consisting of an indefinite number of protein or protein complex subunits that have polymerised to form a fiber-shaped structure.

Genes annotated directly (1):
- LTBP2 (latent transforming growth factor beta binding protein 2): involved in, IBA

Genes annotated directly: involved in, IEA (14):
- HSP90AB1 (heat shock protein 90 alpha family class B member 1)
- ACTN1 (actinin alpha 1)
- RAD51B (RAD51 paralog B)
- COL3A1 (collagen type III alpha 1 chain)
- XRCC2 (X-ray repair cross complementing 2)
- RAD51C (RAD51 paralog C)
- B4GALT7 (beta-1,4-galactosyltransferase 7)
- MFAP4 (microfibril associated protein 4)
- THSD4 (thrombospondin type 1 domain containing 4)
- CST3 (cystatin C)
- FKBP1A (FKBP prolyl isomerase 1A)
- ACTN2 (actinin alpha 2)
- BASP1 (brain abundant membrane attached signal protein 1)
- COL5A1 (collagen type V alpha 1 chain)

Identifier: GO:0097435
Parent terms: is a cellular component organization
Child terms with annotated genes: actin filament organization (227); microtubule depolymerization (16); myofibril assembly (52); myosin filament organization (1); cytoplasmic microtubule organization (56); intermediate filament organization (65); microtubule polymerization (35); elastic fiber assembly (8); microfibril assembly (1); fibronectin fibril organization (2); amyloid fibril formation (17)
